Organism: Caenorhabditis elegans
Source: WormEnrichr library GO Biological Process GeneRIF
Set type: genes linked to the term through PubMed papers that mention both

Genes (10):
tba-5, tbb-4, arx-7, arl-8, dyrb-1, unc-104, unc-16, osm-3, ifta-1, rab-8

Set: transport along microtubule (GO:0010970)
